Organism: Homo sapiens
Source: Harmonizome dataset TargetScan Predicted Conserved microRNA Targets
Set type: microRNA
Association: target gene-microRNA associations predicted using conserved miRNA seed sequences
Measurement: association by computational motif search

Genes (13):
- EP300 (EP300 lysine acetyltransferase)
- KLF12 (KLF transcription factor 12)
- ACVR1B (activin A receptor type 1B)
- RXRA (retinoid X receptor alpha)
- SNRK (SNF related kinase)
- CUL2 (cullin 2)
- CSDC2 (cold shock domain containing C2)
- TLNRD1 (talin rod domain containing 1)
- DAB2IP (DAB2 interacting protein)
- SAMD4A (sterile alpha motif domain containing 4A)
- COXFA4L2 (cytochrome c oxidase hypoxia associated subunit FA4L2)
- STX1B (syntaxin 1B)
- FOSL2 (FOS like 2, AP-1 transcription factor subunit)

Gene set: hsa-miR-574-3p
Link: http://www.targetscan.org/cgi-bin/targetscan/vert_70/targetscan.cgi?mirg=hsa-miR-574-3p
